GO term: regulation of transepithelial transport
Species: Canis lupus familiaris
Database: Gene Ontology annotations
Description: Any process that modulates the frequency, rate or extent of transepithelial transport.
Identifier: GO:0150111
Parent terms: is a regulation of transport
Regulates: regulates transepithelial transport
Aspect: biological process
Evidence codes: IEA electronic annotation

Genes annotated directly (2):
- CLDN19 (claudin 19): involved in, IEA
- CLDN3 (claudin 3): involved in, IEA
